# peptide metabolic process

Organism: Homo sapiens
Source: Harmonizome dataset GO Biological Process Annotations 2023
Set type: biological process
Association: gene-biological process associations from curated gene annotations
Measurement: association by literature curation

The chemical reactions and pathways involving peptides, compounds of two or more amino acids where the alpha carboxyl group of one is bound to the alpha amino group of another. (Gene Ontology, GO_0006518)

Genes (57):
- ABCB9 (ATP binding cassette subfamily B member 9)
- ACE (angiotensin I converting enzyme)
- ADAMTS13 (ADAM metallopeptidase with thrombospondin type 1 motif 13)
- AEBP1 (AE binding protein 1)
- ANPEP (alanyl aminopeptidase, membrane)
- APEH (acylaminoacyl-peptide hydrolase)
- BACE1 (beta-secretase 1)
- BACE2 (beta-secretase 2)
- CARNMT1 (carnosine N-methyltransferase 1)
- CLN5 (CLN5 lysosomal BMP synthase)
- CPD (carboxypeptidase D)
- CPE (carboxypeptidase E)
- CPM (carboxypeptidase M)
- CPN1 (carboxypeptidase N subunit 1)
- CPQ (carboxypeptidase Q)
- CPXM1 (carboxypeptidase X, M14 family member 1)
- CPXM2 (carboxypeptidase X, M14 family member 2)
- CPZ (carboxypeptidase Z)
- DMD (dystrophin)
- DNPEP (aspartyl aminopeptidase)
- ENPEP (glutamyl aminopeptidase)
- ERAP1 (endoplasmic reticulum aminopeptidase 1)
- ERAP2 (endoplasmic reticulum aminopeptidase 2)
- FURIN (furin, paired basic amino acid cleaving enzyme)
- GGT1 (gamma-glutamyltransferase 1)
- GGT2P (gamma-glutamyltransferase 2, pseudogene)
- GGT3P (gamma-glutamyltransferase 3 pseudogene)
- HM13 (histocompatibility minor 13)
- IDE (insulin degrading enzyme)
- IMMP1L (inner mitochondrial membrane peptidase subunit 1)
- IMMP2L (inner mitochondrial membrane peptidase subunit 2)
- LNPEP (leucyl and cystinyl aminopeptidase)
- LOC440434
- LTA4H (leukotriene A4 hydrolase)
- LVRN (laeverin)
- MGAT3 (beta-1,4-mannosyl-glycoprotein 4-beta-N-acetylglucosaminyltransferase)
- MIPEP (mitochondrial intermediate peptidase)
- MME (membrane metalloendopeptidase)
- NAALADL1 (N-acetylated alpha-linked acidic dipeptidase like 1)
- NAT8B (N-acetyltransferase 8B (putative, gene/pseudogene))
- NLN (neurolysin)
- NPEPPS (aminopeptidase puromycin sensitive)
- PARL (presenilin associated rhomboid like)
- PCSK1 (proprotein convertase subtilisin/kexin type 1)
- PCSK5 (proprotein convertase subtilisin/kexin type 5)
- PSEN1 (presenilin 1)
- PSEN2 (presenilin 2)
- SEC11A (SEC11 homolog A, signal peptidase complex subunit)
- SEC11B (SEC11 homolog B, signal peptidase complex subunit (pseudogene))
- SEC11C (SEC11 homolog C, signal peptidase complex subunit)
- SPCS1 (signal peptidase complex subunit 1)
- SPCS2 (signal peptidase complex subunit 2)
- SPCS3 (signal peptidase complex subunit 3)
- SPPL3 (signal peptide peptidase like 3)
- THOP1 (thimet oligopeptidase 1)
- TPP1 (tripeptidyl peptidase 1)
- TRHDE (thyrotropin releasing hormone degrading enzyme)

Link: http://amigo.geneontology.org/amigo/term/GO_0006518
